microRNA set: citrate transport (GO:0015746)
Species: Mus musculus
Database: miEAA, GO Annotations indirect mature

microRNAs (3):
mmu-miR-362-5p, mmu-miR-24-3p, mmu-miR-425-5p
